Set: TG(22:5(4Z,7Z,10Z,13Z,16Z)/20:4(8Z,11Z,14Z,17Z)/18:4(6Z,9Z,12Z,15Z))
Species: Homo sapiens
Database: Harmonizome dataset HMDB Metabolites of Enzymes
Link: http://www.hmdb.ca/metabolites/HMDB55111
Set type: metabolite
Association: protein-metabolite associations by manual literature curation
Measurement: association by literature curation

Genes (34):
- APOB (apolipoprotein B)
- MOGAT1 (monoacylglycerol O-acyltransferase 1)
- APOC3 (apolipoprotein C3)
- CPT2 (carnitine palmitoyltransferase 2)
- APOA1 (apolipoprotein A1)
- MTTP (microsomal triglyceride transfer protein)
- DGAT1 (diacylglycerol O-acyltransferase 1)
- CD36 (CD36 molecule (CD36 blood group))
- CPT1A (carnitine palmitoyltransferase 1A)
- LIPA (lipase A, lysosomal acid type)
- APOA4 (apolipoprotein A4)
- SLC27A1 (solute carrier family 27 member 1)
- LIPF (lipase F, gastric type)
- PNPLA3 (patatin like domain 3, 1-acylglycerol-3-phosphate O-acyltransferase)
- P4HB (prolyl 4-hydroxylase subunit beta)
- CPT1B (carnitine palmitoyltransferase 1B)
- LIPG (lipase G, endothelial type)
- PNLIP (pancreatic lipase)
- LIPC (lipase C, hepatic type)
- LPL (lipoprotein lipase)
- MOGAT2 (monoacylglycerol O-acyltransferase 2)
- APOE (apolipoprotein E)
- CES1 (carboxylesterase 1)
- CEL (carboxyl ester lipase)
- CETP (cholesteryl ester transfer protein)
- MGLL (monoglyceride lipase)
- MOGAT3 (monoacylglycerol O-acyltransferase 3)
- PNLIPRP1 (pancreatic lipase related protein 1)
- PLB1 (phospholipase B1)
- PNPLA4 (patatin like domain 4, phospholipase and triacylglycerol lipase)
- PNLIPRP2 (pancreatic lipase related protein 2 (gene/pseudogene))
- APOA5 (apolipoprotein A5)
- LIPE (lipase E, hormone sensitive type)
- DGAT2 (diacylglycerol O-acyltransferase 2)
